Disease: factor XIII deficiency
Species: Saccharomyces cerevisiae S288C
Database: Alliance of Genome Resources disease annotations
Description: A blood coagulation disease that is characterized by easy bleeding, has symptom prolonged umbilical cord bleeding, epistaxis, bleeding of the gums, menorrhagia, recurrent miscarriages, abnormal scar formation and wound healing, and hemarthrosis, and has material basis in autosomal recessive inheritance of mutation of the F13A1 or F13B gene, which encodes Factor XIII, formally known as fibrin stabilizing factor.
Identifier: DOID:2211
Synonyms: F13B-RELATED CONDITION; Factor XIII Deficiencies; factor XIII deficiency disease; hereditary factor XIII deficiency disease; Laki-Lorand factor deficiency
Parent terms: is a autosomal recessive disease; is a hemorrhagic disease; is a Inherited Blood Coagulation Disease; is a Coagulation Protein Disorders
Evidence codes: IEA electronic annotation

Associated genes (3):
- EMP46 (Emp46p): implicated via orthology, IEA based on LMAN1 (Hsa)
- EMP47 (Emp47p): implicated via orthology, IEA based on LMAN1 (Hsa)
- UIP5 (Uip5p): implicated via orthology, IEA based on LMAN1 (Hsa)
